Organism: Sus scrofa
Source: Gene Ontology annotations
Aspect: cellular component
Evidence codes: IBA biological aspect of ancestor; IEA electronic annotation

Genes annotated directly (5):
- A0A287A3M1: part of, IBA
- HTR3A (5-hydroxytryptamine receptor 3A): part of, IBA; IEA
- HTR3B (5-hydroxytryptamine receptor 3B): part of, IBA; IEA
- HTR3C: part of, IBA
- LOC100156142 (5-hydroxytryptamine receptor 3C-like): part of, IBA

GO term: serotonin-activated cation-selective channel complex
A protein complex which is capable of serotonin-activated cation-selective channel activity. Mainly found in pre- and postsynaptic membranes of the brain and gastrointestinal tract. Depending on its location it transports Ca2+, Mg2+, Na+ or K+. It is always a pentamer, containing at least the 5HT3A subunit forming 5HT3A homopentamers or 5HT3A/B heteropentamers. In human, 5HT3A/C, A/D and A/E heteropentamers also exist.
Identifier: GO:1904602
Synonyms: 5-HT-3 receptor complex; 5-HT3 receptor complex; 5-hydroxytryptamine receptor 3 complex; 5HT3 receptor complex
Parent terms: is a cation channel complex; is a serotonin receptor complex; is a neurotransmitter receptor complex
